Organism: Homo sapiens
Source: Enrichr library Virus-Host PPI P-HIPSTer 2020
Set type: human proteins that interact, or are predicted to interact, with a virus or viral protein
Resource: http://phipster.org/

Genes (36):
- APP (amyloid beta precursor protein)
- ATM (ATM serine/threonine kinase)
- B2M (beta-2-microglobulin)
- BAG3 (BAG cochaperone 3)
- BRCA1 (BRCA1 DNA repair associated)
- CD8A (CD8 subunit alpha)
- CDK2 (cyclin dependent kinase 2)
- CSNK2A1 (casein kinase 2 alpha 1)
- ELAVL1 (ELAV like RNA binding protein 1)
- EZR (ezrin)
- GRB2 (growth factor receptor bound protein 2)
- HSPA5 (heat shock protein family A (Hsp70) member 5)
- MSN (moesin)
- NPM1 (nucleophosmin 1)
- NUDT1 (nudix hydrolase 1)
- NUDT13 (nudix hydrolase 13)
- NUDT15 (nudix hydrolase 15)
- PFAS (phosphoribosylformylglycinamidine synthase)
- RAD23B (RAD23 nucleotide excision repair protein B)
- SFN (stratifin)
- SQSTM1 (sequestosome 1)
- SRC (SRC proto-oncogene, non-receptor tyrosine kinase)
- STAT1 (signal transducer and activator of transcription 1)
- STAT3 (signal transducer and activator of transcription 3)
- SUMO1 (small ubiquitin like modifier 1)
- SUMO2 (small ubiquitin like modifier 2)
- TRIM28 (tripartite motif containing 28)
- UBC (ubiquitin C)
- UBD (ubiquitin like modifier D)
- VCAM1 (vascular cell adhesion molecule 1)
- YWHAB (tyrosine 3-monooxygenase/tryptophan 5-monooxygenase activation protein beta)
- YWHAE (tyrosine 3-monooxygenase/tryptophan 5-monooxygenase activation protein epsilon)
- YWHAG (tyrosine 3-monooxygenase/tryptophan 5-monooxygenase activation protein gamma)
- YWHAH (tyrosine 3-monooxygenase/tryptophan 5-monooxygenase activation protein eta)
- YWHAQ (tyrosine 3-monooxygenase/tryptophan 5-monooxygenase activation protein theta)
- YWHAZ (tyrosine 3-monooxygenase/tryptophan 5-monooxygenase activation protein zeta)

Set: Variola virus hypothetical protein (gene: F9R)
